Organism: Escherichia coli K-12
Source: Gene Ontology annotations
Aspect: biological process
Evidence codes: EXP inferred from experiment; IBA biological aspect of ancestor; IDA direct assay; IEA electronic annotation; IMP mutant phenotype

Genes annotated directly (7):
- hfq (RNA-binding protein Hfq): involved in, IDA PMID:18230766
- kptA (RNA 2'-phosphotransferase): involved in, IBA
- rbn (ribonuclease BN): acts upstream of or within, IDA PMID:10625642 | involved in, IEA
- rluA: acts upstream of or within, IMP PMID:10383384
- rne (ribonuclease E): acts upstream of or within, IMP PMID:11871663 | involved in, IEA
- rnpA (RNase P protein component): acts upstream of or within, EXP PMID:2415431; EXP PMID:2464697 | involved in, IEA
- truC: acts upstream of or within, IMP PMID:11720289

Genes annotated directly: involved in, IEA (18):
- yfiC
- dusC (tRNA-dihydrouridine(16) synthase)
- mnmG (5-carboxymethylaminomethyluridine-tRNA synthase subunit MnmG)
- mnmA (tRNA-specific 2-thiouridylase)
- trmD
- dusA (tRNA-dihydrouridine synthase A)
- rph (truncated RNase PH)
- queG (epoxyqueuosine reductase)
- dusB (tRNA-dihydrouridine synthase B)
- mnmC
- rnd (RNase D)
- tilS
- tusC (sulfurtransferase complex subunit TusC)
- tusD (sulfurtransferase complex subunit TusD)
- ygfZ (folate-binding protein YgfZ)
- ttcA
- miaA
- tusB (sulfurtransferase complex subunit TusB)

Further genes annotated to more specific terms (51):
cca, cmoA, cmoB, cmoM, csdE, fmt, folE, gluQ, iscS, miaB, mnmE, pcnB, queA, queC, queD, queE, queF, rimO, rlmN, rluF, rnt, selA, selD, selU, tadA,
tapT, tcdA, tgt, thiI, tmcA, trhO, trhP, trmA, trmB, trmH, trmJ, trmL, trmO, truA, truB, truD, tsaB, tsaC, tsaD, tsaE, tusA, tusE, yfhL, yfjP, yjtD,
ykfA

GO term: tRNA processing
The process in which a pre-tRNA molecule is converted to a mature tRNA, ready for addition of an aminoacyl group.
Identifier: GO:0008033
Synonyms: tRNA maturation
Parent terms: is a RNA processing; is a tRNA metabolic process
Child terms with annotated genes: tRNA splicing, via endonucleolytic cleavage and ligation (1); tRNA modification (65); tRNA 3'-end processing (7); tRNA 5'-end processing (1)
